Organism: Homo sapiens
Source: Harmonizome dataset ChEA Transcription Factor Binding Site Profiles
Set type: transcription factor binding site profile
Association: gene-transcription factor binding site profile associations from low-throughput or high-throughput transcription factor functional studies
Measurement: association by data aggregation

Genes (108):
ADCY6, ALDH18A1, APCDD1L, AVPR1B, BGLAP, C6orf120, CCDC183, CDR1, CENPE, CEP85L, CFD, CNTN2, CRIP2, CRISP2, CRLS1, CSMD3, DENND6B, DNAJB4, DUSP10, EDA, EEF2, EFNA4, ERGIC1, ERICH3, FAM20B,
FAT4, FKBP14, FOXC2, FOXP1, GALNS, GIMAP5, GJA3, GRHL3, GRID2, GSX1, H2AX, HADHA, HIVEP1, HSPB1, HYAL1, IGFALS, IGSF11, IMPG2, IRF2BP1, JPH1, LAMP5, LCE3B, LCE3C, LDLR, LINC00114,
LRRC28, MRPS34, MS4A13, MYO1G, MYOG, NCDN, NT5DC1, NUP153, OCEL1, OR5AK2, OR8H1, OR8I2, PAQR9, PHTF2, PLPP7, PLXDC2, PNPLA7, PPA1, PPOX, PPP1R10, PPP1R16A, PPP2R5B, PPP3CA, PSTK, PTRH1,
PUS10, QKI, QNG1, ROBO1, RPS5, RUNDC3A, SIX5, SLC25A42, SLC35F1, SLC6A6, SNX14, SPDEF, SSNA1, STAG1, TBCCD1, TIA1, TMEM147, TMEM95, TNFRSF1A, TNFRSF6B, TOE1, TPSD1, TRAF3IP2, TRPS1, TTC5,
U2AF1L4, USP20, USP47, VIP, WDR27, WNT7A, ZNF14, ZNF768

Gene list: ZNF652-21678463-ZR75-1-HUMAN
Study: PMID:21678463
